PMC2993607__F1
Homo sapiens, Harmonizome dataset PFOCR Pathway Figure Associations 2024

RB tumor suppressor: a gatekeeper to hormone independence in prostate cancer? (Pathway Figure Optical Character Recognition, )

Study: PMC2993607
Link: https://pfocr.wikipathways.org/figures/PMC2993607__F1.html
Set type: pathway
Association: protein-pathway associations extracted from figures in published literature
Measurement: association by literature curation

Genes (7):
BMI1, CDC6, CDK1, CDK4, CDK6, CTNNB1, MYC
